Organism: Mus musculus (genes given as human orthologs)
Source: Harmonizome dataset Allen Brain Atlas Adult Mouse Brain Tissue Gene Expression Profiles
Set type: tissue
Association: gene-tissue associations by differential expression of gene across tissues
Measurement: gene expression by in situ hybridization

High expression (1642):
GABPB1, AFM, TIMM9, ATP9A, CBX1, GUCD1, TSEN2, RMP64, C16orf95, DHRS4, GEMIN7, IVD, CIB4, CHP2, C14orf39, ERBB3, MRPL43, HOXC9, TICAM2, F2RL2, KIAA2013, MED21, MEIS3, PSCA, ARL9,
TRMT2B, OSGEPL1, ZNF354C, MAP3K14, VAX2, TNRC18, TXLNG, CYP2C18, SLC45A4, ALKBH6, SCFD2, POLG2, DKC1, ERICH6B, VPS72, PTGFR, ZNF438, ADAP2, TNNI2, OIT3, TEN1, TMED6, TMEM171, SERTAD3, USP36,
SART1, CAPG, BCLAF1, ZNF729, CEP57L1, NFAM1, PINX1, CCDC87, ZBTB37, GP2, STK35, H2AJ, RALGPS1, CARD19, MICU3, NEK4, DUSP28, GATA5, HOXA3, IQSEC3, PROX2, ZNF597, ASCC3, RILP, GLYAT,
GFUS, PLCD4, MUM1, THUMPD2, COQ10A, SYNE4, GIGYF1, CCDC120, CA13, VEGFA, PAX1, ASPRV1, PIK3R6, DLX3, KIAA0930, HORMAD2, ABCA5, NSUN6, RSPO4, PRIM1, KCTD5, POLM, SLC7A1, CLDN17, WDR41,
SLC9A4, PDCD10, KANSL3, ABCG1, ACOXL, SHLD2, SMIM24, C19orf81, CLVS1, MORC4, KRTAP13-2, FBXL17, HERC4, LKAAEAR1, SHROOM2, ACAP3, MRRF, HEXIM2, AZI2, PTRH1, LRP12, ACBD6, PAIP2, USP42, ITGBL1,
EXOC3, TNFSF13B, HSD17B1, TAF1B, PTPN7, NUP85, HEXA, HOXB1, UQCC6, GPANK1, PDS5B, TLCD3A, NDUFA12, HSPB6, SGO1, PLA2G12A, ZNF398, CMC1, XPOT, GP6, GAS2, ARHGAP30, SPATA20, PCYOX1L, CCDC158,
MRM1, SPOUT1, SPIRE2, PCDHB11, PLD5, RUNX3, TAF2, KRT81, LYG1, FFAR2, ULK4, MYRFL, ZNF592, TMIE, GLRX3, UBAC1, CHRNE, KCNK5, FLVCR2, TOPORS, ADAMTS5, HOXB5, UBL4A, TMC7, TBCB,
SLC25A10, HOXA5, SLC34A1, HCFC1R1, GRIK4, TMEM217, HSP90AB1, VPS41, SUPT16H, IQCB1, CREB3L2, SP6, TUBGCP4, HPD, ZNF638, MISP, GZF1, ABRAXAS1, ASIC1, ZNF367, TOMM40, GLUD1, LOC100652824, SMC2, TEX9,
SUOX, TSTD2, IKZF3, H2AZ1, CLDND1, PGS1, ATP6V0D2, USP31, MS4A7, ARK2N, PNLIPRP1, ZDHHC17, PICK1, WFDC9, ERCC4, NUP188, LYSMD2, UBTD1, LYZL6, MIDEAS, PARD6B, NR1D2, BEST2, GPR21, ENTPD7,
SLC7A13, IWS1, TBL3, APOA4, FASTKD3, TCEANC2, GBP2, CR1L, FLI1, LRRC75B, THAP7, TRIM31, DDA1, PATL2, SPMIP10, BAZ1B, VWA5B2, LZTS2, SLC9A1, HARS2, KMT2B, SCN4A, NPPC, C9orf85, BCAS2,
SPMIP3, ARPC5L, PRSS42P, RAB10, RAB9B, FAN1, IL10RB, SPZ1, LPAR6, CFAP300, BRCC3, TCAP, DVL2, TRAPPC11, EPHA10, GDF1, CDK6, LSM6, RRP9, SCG3, TUSC1, ZNF384, PSMD7, COXFA4L3, FBXW9,
OSBPL9, MRTO4, TRAM1L1, HSDL1, SIRT2, ATP1A4, CD177, ADAM7, GOLPH3, PGLYRP1, WASF2, LRRC20, TROAP, DUOXA1, LITAF, SNRPD1, IL12RB2, RBM48, PRPF6, ASAP2, CDCA5, PFKFB3, TBC1D5, WDR35, PGAP6,
DCAF12L2, UCK2, ST8SIA6, RPS4Y1, YTHDC2, CCDC71L, RAG1, TLE6, BICD2, DNMBP, KHDC4, REM2, DNAJC9, XPO4, GLOD5, ARL13B, CLPTM1, C16orf96, PI4K2A, CD40LG, FOXR2, KCNK16, LOC102723545, PSTK, KIAA0825,
RPS19BP1, CDCA4, ZC3H8, E2F4, ARID5B, REN, C18orf32, ADAMTS6, IRF5, SEMA5B, PTHLH, STK36, STAT5A, MARK1, DENR, ZC3H12A, ASXL2, PIRT, SFMBT2, AMOTL2, C16orf54, MAP7D1, HOXA7, TTC24, MBD3L1,
NDUFS6, ABHD17C, ADTRP, HHIPL1, CNNM3, TNS4, TMEM168, RNF126, KLHL42, TMEM67, PCDH9, LCN6, GDAP1L1, CARNS1, UBXN7, UTRN, TRIM2, PDCD2L, IKBKG, GMEB2, TLCD3B, EFCC1, DTNBP1, SULT1B1, GAL3ST4,
POU3F2, ZCCHC7, H2BC18, OTUD4, HAT1, ZC3H14, GDI2, MYLK4, PLK4, KIF24, FAM168B, NSD1, LTV1, IFT88, HABP4, TAF13, PIGQ, MED28, SUMO3, IL36B, RPS20, MAGEE2, NXF1, TAS2R41, NRF1,
KIRREL1, JPT2, SNRPA1, DNAH7, GPATCH2L, IL38, PRSS35, GALNT6, SPEM2, OARD1, PLEKHG4, CHCT1, ANKRD34A, RTL3, SLC71A2, SGF29, ACSF3, SMIM3, PIP5KL1, YOD1, IFNGR1, THNSL1, COL20A1, TRIM60, PAX8,
MLEC, TPRA1, SLC39A9, PRKAR1A, KCNQ1, CHMP2B, PPP4R3B, RRH, WWC2, C12orf71, IL12B, TBC1D10B, RNASE11, ZNF473, COPS7B, FLVCR1, FN3K, LRRIQ3, POLR2J, KCNMB2, GEN1, UNK, AKAP3, IQCF5, MPZL3,
WNT5B, ZCCHC24, SACK1A, TSLIG3A, CPEB2, FYRD1, SSRP1, GULP1, ACTR10, ZDHHC1, SYNJ1, CIMIP2B, MMP8, SHCBP1, PIK3CA, PFKFB1, NHSL1, ZC3H6, SDR9C7, AGTPBP1, MRM2, SPOCK1, FBXO16, SPMIP8, NOG,
SAMD8, NFKB1, MAP2, INVS, CHMP4C, GNA13, PSME2, KAT2B, ZNHIT6, SLC27A2, TOR1AIP1, NFKB2, NABP1, KPNA1, GABRA3, CDX2, IL33, CCR1, GFER, ZNRF2, GPR68, CRAMP1, LRRK1, RGL2, DNAJC18,
ZC3H7B, ZNF595, FAP, CIMIP4, CAVIN4, TBX20, XCR1, TCAF2, TNFSF12, MMRN2, MBNL1, PWWP3B, MRNIP, P4HTM, HTR2B, OPA1, HOXD3, ARSA, CDKL3, TMOD1, COMMD1, CHCHD4, EFCAB14, ATXN7L3, TPCN2,
FBXO31, TC2N, OSER1, DCLRE1A, TGFBRAP1, PTPRCAP, ZNF879, BRMS1, MTMR3, EIF1AY, C1orf216, IRF6, ADAMTS20, RP9, GBF1, MGAT5B, ZBTB26, LARP4B, CAPZB, ELP6, VPS33B, TBC1D16, TSACC, NPVF, TOGARAM1,
ANAPC1, ARRDC3, INTS1, FBXW2, NDUFB3, MRPL10, SRM, CCDC14, ZBTB42, BDKRB2, EZH2, NUBP1, GBX1, E2F1, MAPK13, BTRC, NUP210L, STPG3, MOGS, ANKRD13C, ANGPTL7, PDP2, HNRNPA2B1, MMP14, ZUP1,
VIRMA, KANSL1L, B3GALT5, ANAPC11, OTOR, SAMD4A, GP9, SUSD1, STK4, DOK1, AK3, PDE1C, CHD4, SOWAHD, FAM219B, NAIF1, ETV4, PCNX1, CLDN18, MKRN2OS, IQCH, COL7A1, PPP2R1A, APEX1, EML4,
ZKSCAN2, RDH16, PPM1H, DNAJB12, AIPL1, DCP2, SPATC1L, ELAC2, SLC12A9, GM2A, R3HDML, TMEM242, SLC25A33, IRGQ, ARSI, ALMS1, USP25, MECR, TRIM63, LOC100505478, CYP4A11, FOSL1, SEC31B, NAA30, MRPL24,
BFSP1, GIMAP1-GIMAP5, OLFML1, FAM111A, PIN4, CENPL, CCL1, ASIC3, DRC5, TMEM218, IFI35, PRKCQ, SALL4, FBLN2, CCDC121, PKNOX1, DPYD, FBXO46, ZNF613, STX19, CDC40, GGACT, SPNS3, NECTIN4, MRPL45,
MRPS6, RFC1, ZNF524, TMED5, MAPK8, TANGO2, SLC35E1, RAB38, EIF3A, PSIP1, SEPHS2, ENDOV, GZMK, GYPC, ZNF444, EGR4, CAND2, CCDC82, TRIM29, MYPOP, PLAT, HGS, SLC26A6, SEPTIN10, RUVBL1,
CTSB, SUN5, ANTXRL, HHIPL2, TRAF2, DHX57, GCM1, BOLA3, TAOK3, VAMP7, KLHL18, EIF2B3, OR13D1, GOLT1B, USH1C, SLC25A36, APH1A, CDC16, TREM1, TIMM17A, RNF103, NR1H2, DEPDC1B, ATP12A, COA8,
C6orf136, TSC1, TSHZ1, ANKRD60, SLC25A16, ZMAT1, MAP1A, ADCK5, DDX4, EIF3E, EPHA2, SMTNL2, CASC3, GADD45GIP1, CAVIN3, AURKC, ESRP2, ACOX2, CPTP, PCDHB15, IBSP, SNRNP35, ING5, FBXO21, FARSA,
MCM9, SAMD10, MRPL13, ZNF585A, KIF5A, OR11L1, CCT6A, TMEM250, RBMX, GFOD2, SPATA22, COX18, ABHD17A, NAT10, CIAO1, AAMDC, COPS7A, FDXACB1, EHMT2, ANKS6, MCF2, TRNAU1AP, LEPROTL1, TOM1L1, GPCPD1,
SP110, UBE2J1, ABCC1, GNS, SPPL3, MLLT1, JMY, ZNF704, FIZ1, CPPED1, MBP, NOP58, BSND, TMEM95, SNPH, UVSSA, SIAH1, SETD1A, RASA3, OR4K2, GNPDA1, TFPT, CYBC1, PPA2, MLXIP,
PAN2, RNF4, N4BP2, CEP162, ANKIB1, ZFYVE21, TAF6, GPS2, INPP5B, PIPOX, ATP1B3, EMP2, PTPRE, SVIP, DOCK8, BARX1, HIGD1B, PHLPP1, RASAL3, RAB4A, DNAJC25, GNL3, RBM19, STYK1, SESN2,
RALBP1, WDR89, GBP3, SLC22A6, FAM161B, CD300LB, TBK1, TAB1, UNC5B, EIF2AK1, DCAF4, CTRB2, PIGM, LSMEM1, TSC22D3, MANEA, CCL20, DPEP3, TATDN2, PRF1, IFTAP, NUP160, ZC3HC1, CXCL17, GNPTAB,
SLC16A11, ARL1, C1QTNF12, TET3, CDHR3, RFXANK, KCNAB3, GMNN, ELAVL1, CNOT11, PTGIR, SLCO2A1, PIK3C2B, UBA1, RNF6, OIP5, LASP1, PSMB3, DNTTIP2, MAP4K4, NXPH3, TJP1, TRPM2, SARS1, C3orf62,
ARHGAP17, ROR2, ENTPD3, CLIC4, SVOPL, GHITM, KRT23, EMC4, GSTCD, IFITM5, LMO4, E2F8, HSD17B7, EVI2A, CABCOCO1, NAV1, CNOT6, MLLT11, IL17A, METAP2, NLRP10, C16orf46, ARHGAP10, TMEM11, LRBA,
URGCP, NUP107, SHARPIN, DNASE1, PHAX, SPMAP2L, C1R, CUX2, PODN, NFE2, IMPG2, ZNF112, CTSK, ERG, YIF1A, HTR5A, SQSTM1, OR2AG1, CPSF3, COPG1, FOXP3, CROCC, ALDH7A1, TKFC, HIGD1A,
SASH3, IP6K3, SEC24C, WARS2, PRDM4, ACTL9, STAC2, RWDD1, GSTM5, LCOR, PCDHB12, ARHGEF2, WDR91, RUNDC1, RSPH4A, ZNF639, CDK5R2, ZBTB49, EIF4A1, ZKSCAN1, RGN, ADAM9, LIAT1, GUCA1B, RNASEH2A,
GUCA2A, PRKAG1, ZNF280C, KICS2, ABCB8, VPREB3, B2M, ELOVL4, RP2, BEGAIN, TAF4, FHIP1B, PLA2G5, NR2C2AP, CDK12, HMGB4, SECISBP2, HOXB4, PEX11B, GNAT1, DDIAS, TAGLN2, FNDC4, FOXI2, BICD1,
NCEH1, CYP4F8, OAZ3, CLGN, GJA3, LRIG3, CFAP95, SLC46A3, MAIP1, ETFRF1, FAM76B, MYF5, SNX3, DMAP1, MTUS2, GCC2, MRPL40, STRA8, RSAD1, EPB41L1, POPDC2, HAPLN2, AGTR1, ATP6V1B1, SCRN2,
NUDT9, POP4, CFAP263, DEFB116, LYPD4, MOCOS, PDE11A, DEF8, PRKD2, KLC3, RABEP2, CYP2R1, DDT, ASXL1, URI1, WTAP, ZNF316, SLC12A2, MRI1, GPR45, DKK1, KDM3B, TSPAN17, TBC1D12, TTLL7,
ETV3, SLC44A1, CALHM6, NUDCD3, MPLKIP, OOSP2, GABRR2, PNN, AIFM1, SCARA5, SERPINB4, ALG1, SEC11C, CHGA, ROR1, TAF4B, EMID1, NGDN, MAP7D2, ASB6, SEC16B, ADAMTS4, WWC1, SYDE1, MED22,
TRPC5, DEF6, PIGA, ACSS2, ISX, COX4I2, GPR137C, SEMA6B, FBXO28, SSBP2, PATJ, MGAT3, PPIP5K2, FAR1, CBX3, PLCH2, OR9A2, GFRAL, BAX, BCAR1, TEAD4, MTRES1, TULP4, LYSET, CBLC,
AIFM3, NMU, MAP3K13, SPATA4, ZNF8, ETV6, RPS18, RPL7A, SNED1, BAZ2A, SCTR, CENPK, HDGFL3, VIPAS39, ARMC6, P2RY1, NAP1L2, POLD3, NEURL3, SLC47A1, SCUBE3, C1orf53, CATSPER2, UBASH3A, PGPEP1L,
SLC40A1, FASTKD1, ATP5MJ, MMP25, PLA2G3, FZR1, ZMYM6, SLC12A5, ATPSCKMT, TRMT112, TSPYL4, ADSS1, UGT2A3, NSD2, PI15, TRIM33, MLLT6, NCSTN, UGT8, NUMB, TECRL, WDR64, TATDN3, GABRG3, GAB3,
HOXA2, PGPEP1, TSLIG1, CEP43, CRYBG1, C18ORF21, CLCN2, GREM1, PSMD12, HSF5, CD28, CBFA2T2, TTLL1, PCDH10, FAM151B, PYCR3, NMUR1, TBC1D10A, NARS2, ARF4, TCOF1, KLC4, FFAR4, KIF1C, CRP,
MBLAC2, TSPAN8, MED14, KIF11, SRGAP2, KDM7A, CDC25A, HDAC2, BABAM2, GBA2, CRYGS, PHF24, RPL6, CCDC159, WDR73, ZNF518B, FNBP4, PPHLN1, THEM5, ZCCHC4, TRIM17, AGAP3, DPF2, ROBO4, WDR44,
BRWD3, C8orf33, CETN2, TMPRSS7, TRMT6, BCL7C, BEND5, RASA1, PSMD14, ITGB1BP2, VPS37A, ZBTB39, CFAP97, OSTF1, CCT8L2, ATXN2, ISY1-RAB43, LCN12, HIP1, PPP1R16A, COL13A1, AP3B2, ZNF516, TVP23A, FAM209B,
BST1, PSPH, CYP1A2, GMPPA, ABCA3, OSBPL7, RETREG3, LIM2, ABCC5, DDX46, SCAMP2, FCMR, SLC29A3, GDAP2, PLSCR5, PPP2CB, DOK5, C7orf25, AHCYL1, TOP1MT, IGF2R, LYPD5, ZBTB17, MCOLN3, PCDHB2,
CSTF1, JSRP1, MMP12, SDF2L1, ITPRIP, SNX30, NDRG4, CEP70, NAA60, RGS10, CCDC9B, ANG, RIMS2, MAPK14, FBLN5, RHPN2, RAB3A, SPG7, TEDDM1, TIGD3, RPS6, IRGM, ATP13A4, PIEZO2, FAF1,
DUSP11, RAB22A, ANGPT1, PAH, EEF2KMT, TCIM, MCMDC2, AGRP, RSU1, SDHAF2, ATP6V1G1, ZFAT, UPP1, SEMA3F, CISD1, CFAP251, CLK2, LOXL2, MIEF1, KIF13B, ZFAND4, MAPKAPK3, INIP, ASF1B, SEC11A,
TRIP6, RNF13, UBE2E3, OLFML2B, FBXL20, NKAPL, ZSCAN30, RGS18, SDR42E1, PTPN21, HEYL, MLXIPL, ITSN1, SLC13A3, PRKX, CLEC10A, MCM7, TSSK2, B3GNT3, PIP4P2, DHCR7, BMP6, MED23, TAF15, SORCS3,
NKIRAS1, SIX3, DMGDH, CD84, STK11, TAF12, RSRC1, DLC1, FBXO36, GABPB2, USP49, FBXO5, MCEMP1, CD164L2, MRPL33, NCKAP5, UBASH3B, CYP26B1, ARHGEF1, OR52J3, TMEM68, KL, KCNA2, SHANK2, B9D1,
EDNRA, TMEM17, FURIN, EP400, ERMAP, WDR82, TENT5D, MARCHF3, HEPACAM, IFNG, IFNB1, POLR2E, TBC1D2, CFAP184, DLST, HAUS7, CHST9, AGPAT2, YJU2B, RBBP5, HOXB3, ECSIT, ANKLE1, FEN1, ITGB4,
STARD10, CYP2S1, EXOC3L2, VPS37C, ARHGAP42, ACSM4, MARCHF8, IFNA4, KLF4, CHD6, PDLIM5, CLASP2, BCL2L15, ARFIP2, MBTPS2, HELB, CLCN1, RAD21, NACC2, MATCAP2, CLDN23, GIPR, ACTG2, KRT12, TPGS1,
CDH26, SESN3, NFS1, DHX38, MPP1, PFDN4, STOML2, SLC46A2, AKAP8L, PREX2, CXCR5, WDR36, KCNN3, CSTF3, ZZEF1, NEFH, ZNF771, SORD, AASDHPPT, LAG3, IDH3G, NDUFS1, LAPTM4B, LIMA1, PLEKHD1,
PTBP3, SPTA1, TRIM37, ITGA7, TMEM174, FHIP1A, MRPL46, FADD, HACD4, SCAPER, ECE1, MYO1D, SMIM19, POLR1H, TTYH1, DYNC2I1, IRF2BP1, NDUFA5, ADGRL2, CD300A, EAF1, RPL26, C10orf71, BAK1, SAP18,
NSMCE4A, CHPF, PAM16, DTNB, THG1L, TENT4B, BPGM, NR6A1, ZNF787, KCNV1, BRSK1, SUGCT, EZH1, SYNGR4, LRRFIP1, PP2D1, LGR6, STARD9, FZD4, GTF2F2, DAAM2, MZT1, NUP54, PPT1, PIP5K1A,
EMC10, AK1, PFKFB4, PTK6, NFIC, CPB2, TM4SF4, IL17RD, MAP3K12, YTHDF1, PLAU, PRDX5, HAPLN4, MEDAG, CLPSL2, POLRMT, ELMOD3, TBC1D25, NDUFA2, ASAH1, LRCH1, VWA5A, HADH, RTTN, EBF1,
SLFN12L, TDRD9, CNTRL, FEZF1, FCGR1A, RAPGEF1, SEMA5A, FAM234A, BBIP1, TMC8, JAK3, UTP6, ZNF292, AGGF1, UBA7, MCRIP2, GPR87, CHCHD1, THBS2, COPS5, PXMP4, PRRT4, DNAJB8, TEX30, PAGR1,
ENPP6, NICN1, VSIG4, ASCC1, LNX1, UBL4B, FAAP100, BRD9, ANKRD26, ABTB2, USP27X, BRME1, GGA1, HOXB6, TLR1, CLEC12B, CHRDL1, NCK1, CDCP1, SLC25A30, POLR2K, GPR119, DNAAF19, TAF1C, TAS1R3,
CLEC1A, PLEKHG6, THOC2, WT1, SIX5, ZNF688, ZNF622, CRNKL1, PGLYRP2, HOXA4, DOCK5, NMRAL1, ATAD2B, NFYC, ERICH1, CDC20, SERPINB7, POC5, POLR1E, FTSJ1, C2orf68, MAN2A2, RNF157, WHRN, OR1L8,
KRT79, ING4, CRACR2B, CGNL1, AGPS, LGMN, SF3B5, OLR1, PLCG1, KMT5A, KCNG1, RAB2B, IRS2, TBX4, CNTN6, BDKRB1, ILRUN, PBK, LINGO4, TAAR6, JAG1, RPL4, ZFP62, ZBTB7A, CIDEC,
NDUFB7, ACSL6, MON1B, TSC22D4, SLC38A2, LRIT1, EDN1, CRLF2, SEPTIN14, RTP4, MTX2, RTN3, GRHL1, TIMM21, KIF6, GRSF1, SARS2, BTG4, PC, TNNT2, ORC6, LYST, GTSF1, NXT2, NCOA1,
COG7, C1orf50, ATP10A, FNTB, CCDC134, PPWD1, WDR59, NDUFA8, SCN11A, LRRC2, TEX12, RBM47, P3H4, PKIG, HPGDS, CYTL1, DDX42, OBI1, ADGRG7, BBOF1, MCUB, MAPKAPK5, KCNN4, HEG1, CIMIP5,
RANBP17, GK2, SLC1A1, ZBTB22, SLC19A1, TRIP13, DHX29, MRM3, KCTD13, SNX22, HTRA3, UXS1, TOMM22, AMELY, ARHGAP35, TIFA, TMEM151B, CAPN7, RRP1B, ZNF317, TNFRSF12A, MAST3, AASS, CYGB, GAL3ST2,
DRAM2, CERS2, SLC16A6, POLD1, INCENP, FBXO4, TRAF3IP3, WAC, TMEM255B, CRBN, NRTN, PTCHD4, TMC4, IFT46, TH, TRMT10A, PDCD6IP

Gene set: r11 part of the trigeminal column
